GO term: negative regulation of transcription elongation by RNA polymerase II
Species: Bos taurus
Database: Gene Ontology annotations
Description: Any process that stops, prevents, or reduces the frequency, rate or extent of transcription elongation, the extension of an RNA molecule after transcription initiation and promoter clearance by the addition of ribonucleotides, catalyzed by RNA polymerase II.
Identifier: GO:0034244
Synonyms: negative regulation of RNA elongation from RNA polymerase II promoter; negative regulation of transcription elongation from RNA polymerase II promoter
Parent terms: is a negative regulation of DNA-templated transcription, elongation; is a regulation of transcription elongation by RNA polymerase II
Regulates: negatively regulates transcription elongation by RNA polymerase II
Aspect: biological process
Evidence codes: IBA biological aspect of ancestor; IEA electronic annotation; ISS sequence or structural similarity

Genes annotated directly (9):
- HEXIM1 (HEXIM P-TEFb complex subunit 1): involved in, IEA
- NELFA (negative elongation factor complex member A): involved in, IEA
- NELFB (negative elongation factor complex member B): involved in, IBA; IEA
- NELFCD (negative elongation factor complex member C/D): involved in, IBA; IEA
- NELFE (negative elongation factor complex member E): involved in, ISS; IBA
- PPP1CA (protein phosphatase 1 catalytic subunit alpha): involved in, ISS; IEA
- RECQL5 (RecQ like helicase 5): involved in, IEA
- RNF168 (ring finger protein 168): involved in, ISS
- RNF8 (ring finger protein 8): involved in, ISS
